Organism: Homo sapiens
Source: Enrichr library Jensen DISEASES
Set type: genes associated with a disease
Resource: http://diseases.jensenlab.org/

Genes (35):
- ALB (albumin)
- BGLAP (bone gamma-carboxyglutamate protein)
- CALCA (calcitonin related polypeptide alpha)
- CASQ1 (calsequestrin 1)
- DDX41 (DEAD-box helicase 41)
- DIO1 (iodothyronine deiodinase 1)
- DIO3 (iodothyronine deiodinase 3)
- FHL2 (four and a half LIM domains 2)
- GCG (glucagon)
- GNAS (GNAS complex locus)
- IGF1 (insulin like growth factor 1)
- INS (insulin)
- LEP (leptin)
- MGP (matrix Gla protein)
- POMC (proopiomelanocortin)
- PRL (prolactin)
- PTH (parathyroid hormone)
- REN (renin)
- SEM1 (SEM1 26S proteasome subunit)
- SERPINA7 (serpin family A member 7)
- SHBG (sex hormone binding globulin)
- SST (somatostatin)
- TG (thyroglobulin)
- THRA (thyroid hormone receptor alpha)
- THRB (thyroid hormone receptor beta)
- THRSP (thyroid hormone responsive)
- TNFRSF25 (TNF receptor superfamily member 25)
- TPO (thyroid peroxidase)
- TRH (thyrotropin releasing hormone)
- TSHB (thyroid stimulating hormone subunit beta)
- TSHR (thyroid stimulating hormone receptor)
- TSHZ3 (teashirt zinc finger homeobox 3)
- TTR (transthyretin)
- TXNRD2 (thioredoxin reductase 2)
- XK (X-linked Kx blood group antigen, Kell and VPS13A binding protein)

Set: Hyperthyroidism
